# Coenzyme A

Organism: Homo sapiens
Source: Harmonizome dataset HMDB Metabolites of Enzymes
Set type: metabolite
Association: protein-metabolite associations by manual literature curation
Measurement: association by literature curation

A thiol comprising a panthothenate unit in phosphoric anhydride linkage with a 3',5'-adenosine diphosphate unit; and an aminoethanethiol unit. (Chemical Entities of Biological Interest Ontology, CHEBI_15346)

Genes (180):
LPCAT3, FAR2, SOAT1, FAR1, GLYATL2, ACLY, CLOCK, ZDHHC19, NMT1, ACSS1, CDY2A, AGPAT3, DGAT1, KAT2B, PDHA2, KAT2A, ZDHHC15, THEM5, CROT, AANAT, NAT2, KAT6A, CERS1, ZDHHC14, MCAT,
DBT, SPTLC3, GPAT2, MBOAT1, COASY, ACSL3, ACOT2, ACOT12, ZDHHC23, AWAT1, ZDHHC13, OGDH, NAGS, CERS3, CRAT, SAT1, AACS, ZDHHC5, SAT2, GLYAT, NAA11, GPAT3, AGPAT1, SPTLC2, KAT5,
ABHD5, ACSL4, FASN, GTF3C4, LCLAT1, ELOVL3, ZDHHC17, ACSL5, ELOVL6, NAA20, GLYATL1, SOAT2, GCAT, MOGAT2, AGPAT5, ACSM2B, AGPAT4, HAT1, KAT7, ZDHHC16, CPT1C, CDYL, SPTLC1, ZDHHC1, PPT2,
DLAT, CREBBP, ACSM2A, HMGCS2, THEM4, OGDHL, ZDHHC9, GPAT4, ACSM1, ACSM6, ZDHHC6, ZDHHC3, NAA10, CS, DGAT2, SUCLG1, GNPAT, ZDHHC18, ZDHHC24, SCP2, CERS2, PDHA1, AGPAT2, MOGAT3, ACOT1,
CERS4, NAT1, NCOA1, ELOVL4, PPT1, CPT2, MBOAT2, AASDHPPT, ALAS1, NMT2, ZDHHC8, AWAT2, OGA, NAA30, ACSBG1, ZDHHC11, MOGAT1, SUCLG2, EP300, KAT8, BAAT, NAA60, SLC27A2, ACSM3, DLST,
CERS6, PIGW, ATAT1, HGSNAT, ACAT2, ZDHHC2, ACAT1, ELOVL7, ACAA1, ACSM4, CERS5, ZDHHC4, ACSL6, ZDHHC20, DLD, GPAM, ZDHHC21, ZDHHC12, ALDH6A1, ACOT8, HIBCH, ELOVL5, ACSBG2, ACSL1, SLC27A5,
LPCAT2, ZDHHC22, CPT1A, LPCAT1, ELOVL1, HADHB, ELP3, ACSM5, ACSS2, ACSS3, CDY1, NCOA3, CPT1B, KAT6B, ZDHHC7, HMGCR, ZDHHC11B, ELOVL2, ALAS2, CHAT, OXSM, ACOT7, GNPNAT1, ACAA2, SUCLA2,
ASPNAT, ACOT4, MBOAT7, PDHB, HMGCS1

Link: http://www.hmdb.ca/metabolites/HMDB01423
